Organism: Rattus norvegicus
Source: Reactome, Enrichment Map gene sets
Note: members projected from human orthologs

Genes (9):
Ung, Mutyh, Nthl1, Mbd4, Tdg, Apex1, Mpg, Smug1, Ogg1

Pathway: Displacement of DNA glycosylase by APEX1
Identifier: 10184215
